# haem

Organism: Homo sapiens
Source: Harmonizome dataset GeneRIF Biological Term Annotations
Set type: biological term
Association: gene-biological term associations from literature-supported statements describing functions of genes
Measurement: association by literature curation

Genes (24):
HNF4A USF1 IREB2 CDKN1A USF2 VCAM1 SLC48A1 ATP5IF1 CYCS HMOX1 SP1 HIF1A FTL SELE BCL2 KCNMA1 VASP SP3 CYP2C8 PPARD BAD BIRC3 GUCY1B1 PPARGC1A
